Gene set: SW780 URINARY TRACT
Species: Homo sapiens
Database: Enrichr library Cancer Cell Line Encyclopedia
Set type: genes highly expressed in a cancer cell line relative to other lines
Resource: https://portals.broadinstitute.org/ccle/home

Genes (115):
MYO3B, TAF1C, MAMDC4, PADI3, AGAP11, ZBTB8B, PLA2G2F, MIR205, EDARADD, DACH2, REN, PHF2P1, CNGB1, GKN1, CYP4B1, GSTM4, PPM1N, VPS9D1, GPLD1, LY6D, FABP4, CLASRP, UPK2, ATG9B, RHBG,
SLC16A5, DAZL, FER1L4, PPP2R2B, KCNJ15, ZNF175, UPK1B, SPACA6, LOC284080, PABPC1L, LOC441869, TMPRSS4, LOC284379, SCNN1G, HCAR1, ALDH1L1, ITSN2, FLJ45983, VSIG2, IGFL1, TMC7, PM20D1, ALS2CL, SNX31, PROM2,
LOC100505976, CLCA4, LOC643650, MYOCD, GJB6, AADAC, CYSRT1, TSIX, GGT6, IVL, SPMIP8, ZNF750, CYP4V2, XGY2, MUC20, FMO9P, GPR78, KRT13, CPZ, CEL, LOC90834, BICRA, MAB21L3, CAPNS2, ALOX15,
CMYA5, PSCA, ACOT11, DYNLRB2, ANXA10, UPK1A, DMWD, THADA, BTBD16, CCN6, TRPV6, MMRN2, SUCNR1, LYPD3, CCDC17, PPP1R37, LOC284837, ZNF341, MROH2A, CLEC12A, EPHB6, PHLDB3, GRHL3, NIPAL4, CFAP44,
BCAS1, FXYD4, TRAK1, USP31, GDPD3, ENTPD3, MBOAT7, LOC285943, CYP3A7, CLDN23, ACOXL, LINC00308, PLEKHH3, PRRG2, STK32A
